Organism: Homo sapiens
Source: miEAA, HMDD precursor

microRNAs (6):
hsa-mir-15b, hsa-mir-182, hsa-mir-197, hsa-mir-200c, hsa-mir-29a, hsa-mir-29c

microRNA set: Uterine Leiomyoma
